Organism: Rattus norvegicus
Source: Reactome, Enrichment Map gene sets
Note: members projected from human orthologs

Genes (54):
Abcc1, Akr1c1, Akr1c2, Alox12, Alox12b, Alox15, Alox15b, Alox5, Alox5ap, Aloxe3, Awat1, Cbr1, Cyp1a1, Cyp1a2, Cyp1b1, Cyp2c66, Cyp2j16, Cyp2j3, Cyp2u1, Cyp4a1, Cyp4a2, Cyp4a3, Cyp4a8, Cyp4b1, Cyp4f1,
Cyp4f18, Cyp4f4, Cyp4f40, Cyp8b1, Dpep1, Dpep2, Ephx2, Faah, Ggt1, Ggt5, Gpx1, Gpx2, Gpx4, Hpgds, Lta4h, Ltc4s, Mapkapk2, Pla2g4a, Pon1, Pon2, Pon3, Ptgds, Ptges, Ptges2, Ptges3,
Ptgis, Ptgs1, Ptgs2, Tbxas1

Pathway: Arachidonate metabolism
Identifier: R-RNO-2142753.1
